GO term: eNoSc complex
Species: Homo sapiens
Database: Gene Ontology annotations
Description: A chromatin silencing complex that recruits histone-modifying enzymes and upregulates silencing of rDNA in response to glucose starvation.
Identifier: GO:0061773
Synonyms: energy dependent nucleolar silencing complex
Parent terms: is a chromatin silencing complex; part of nucleolus
Aspect: cellular component
Evidence codes: IBA biological aspect of ancestor; IPI physical interaction

Genes annotated directly (3):
- SIRT1 (sirtuin 1): part of, IPI PMID:18485871
- RRP8 (ribosomal RNA processing 8): part of, IPI PMID:18485871; IBA
- SUV39H1 (SUV39H1 histone lysine methyltransferase): part of, IPI PMID:18485871
